# ZNF280D (zinc finger protein 280D)

Organism: Homo sapiens
Source: ChEA3 tissue library, endocrine glands
Content: genes co-expressed with the factor in samples of this tissue

Co-expressed genes (300):
ZNF37A, AC006116.20, DYNAP, ADAM32, CAPS2, N4BP2L2, RP11-749H20.3, MLLT10, TET1, SNRK, RP11-1280N14.3, VPS8, RP11-124L9.2, ZBTB20, NKTR, DMXL2, RAB40A, CFLAR, INO80D, RP11-1023L17.1, ANKRD20A19P, AKR1B15, RP11-134E15.1, UHRF2P1, B4GALNT2,
AKAP13, ZNF471, MEF2C, KIF27, CARINH, NBPF12, MARK3P1, DDHD1, MLYCD, CHD9, FBXO15, CCDC122, SHPRH, CCDC7, HLA-DPB2, ZNF839, UBXN8, N4BP2, TEX9, ATOSA, ERVW-1, HMBOX1, CDH12P2, MDM4, RP11-308D16.2,
RAB11FIP1P1, BPTF, CPLANE1, ANKRD36, ATXN3, LCLAT1, NOPCHAP1, ZNF248, BAZ2B, ASXL3, BIRC6, EPC2, EFHC1, SNX18P3, FCRL5, EVI5, DICER1, CEP295, TAOK1, AP002962.1, MYO9A, ZSCAN30, HLA-L, ZNF124, TIGD1,
LCOR, OR2A1, CCDC169, TNRC6B, ACSM2A, VPS13A, INTU, TULP4, LRIG2, CHMP1B2P, RP11-755J8.1, SDHAP1, STARD13, RAB40AL, PTEN, DNAJB14, ANKRD36C, RP11-98J23.2, BLTP1, NUDT3, FBXO25, AC003989.3, HERC1, CCDC144A, TMEM260,
CYP46A1, SENP8, NFIA, KHDRBS2, TCF4, PPP6R3, ZNF518A, VNN3P, TBCK, KLKP1, YBX1P3, LRRC37A2, EPB41L5, PTPRQ, STX17, WDR7, TUBGCP3, RBM12B, CECR7, APBB2, PUS7L, ZNF91, STK33, AP000769.1, BMS1P1,
ACOT11, VPS13C, PDXDC2P, NCOR1, RAB11FIP2, RP11-43F13.1, ZNF678, AC007326.1, ZNF480, ANKRD20A17P, POLR1HASP, ZNF839P1, SLC22A25, RP11-33B1.1, INSL6, SUGT1, PCGF3, ADAP2, SIGLEC14, ANKRD26, KIAA0825, RP11-289A15.1, SPATA6L, ZNF773, RP11-9J18.1,
PTPN9, RP11-504P24.3, SZT2, CCDC144BP, RP11-1319K7.1, RP11-195E2.2, DOCK5, NCOA2, POTEC, CFAP69, FUT4, SMAD2, TFPI, OR2A14, DMXL1, RP11-848G14.5, FRK, RPS17P13, RP11-815J4.6, CUL5, SLFN12L, RP1-76C18.1, NTAN1P2, SMG1P1, KRT8P50,
PHF3, CARF, APOL4, RALGAPA1, ATAD2B, AC003989.4, ALPK1, LDB2, RP5-1173I20.1, ANKRD36B, OTUD4P1, COX7CP1, RP11-49K24.5, UBE2Q2P6, RPL12P20, FGF10, UBN2, ZNF736, PRR13P1, BP-2189O9.2, CUBN, DTWD1, PRICKLE2, USP34, AC010980.2,
ZC3H6, PRTG, SPTLC3, NBPF1, TPTE2P5, SPRED1, SETX, TRIM2, RP11-188C12.2, XAF1, RPAP2, ALMS1, ZFY, TAF1, CEP192, SMIM2, RPL17P3, MYCBP2, ODF2L, KIF28P, VPS13D, RANBP2, ZNF813, PTPRB, MDM2,
GOLGA3, FAM228B, FER, RP13-36G14.3, LINC00680, GTF2IP20, ATP9B, NEGR1, XX-CR54.1, SLC71A3P, ZRANB1, AC006994.1, FSIP2, SNRPGP18, GLUL, ADH1A, NBEAL1, RPSAP51, PHB1P19, ULK4, PHB1P6, SSTR2, STX7, TTC6, ANKRD18A,
LAP3, RIC1, EPPIN, PEX1, DYRK2, IQCH, NFIB, AASDH, AP000857.2, HERC2, OR2A9P, CH17-64J14.4, IL2RA, SLC9A9, RP11-726G1.1, TMED11P, SNED1, KIAA1328, NSD1, KLRD1, MTRFR, APBB1IP, ADRB3, NFATC3, PPP1R8P1,
CTD-2554C21.2, SRP54-AS1, ZNF107, MYORG, NKX6-2, ALG10B, ZNF75D, SCART1, PPP1R12B, EFCAB6, CCDC90B, USP3, ALG13, ZNF655, ACAP2, CYP3A5, RPS26P21, OR2A7, ANKRD20A3P, RP11-632K20.7, HMGN2P28, MRTFB, MON2, UBE2CP1, AC124312.1
